RNA stabilization
Danio rerio, Gene Ontology annotations

Prevention of degradation of RNA molecules.

Identifier: GO:0043489
Parent terms: is a regulation of RNA stability; is a negative regulation of RNA catabolic process
Child terms with annotated genes: tRNA stabilization (1); mRNA stabilization (23)
Aspect: biological process
Evidence codes: IBA biological aspect of ancestor; IEA electronic annotation

Genes annotated directly (2):
- naf1 (nuclear assembly factor 1 homolog (S. cerevisiae)): involved in, IEA
- zcchc17 (zinc finger, CCHC domain containing 17): involved in, IBA

Further genes annotated to more specific terms (24):
- elavl4 (ELAV like RNA binding protein 4)
- qkia (QKI, KH domain containing, RNA binding a)
- igf2bp1 (insulin like growth factor 2 mRNA binding protein 1)
- gtpbp3 (GTP binding protein 3, mitochondrial)
- tent5c (terminal nucleotidyltransferase 5C)
- dnd1 (DND microRNA-mediated repression inhibitor 1)
- tent5d (terminal nucleotidyltransferase 5D)
- tent5aa (terminal nucleotidyltransferase 5Aa)
- gdnfa (glial cell derived neurotrophic factor a)
- vip (vasoactive intestinal peptide)
- larp1 (La ribonucleoprotein 1, translational regulator)
- igf2bp3 (insulin like growth factor 2 mRNA binding protein 3)
- igf2bp2b (insulin like growth factor 2 mRNA binding protein 2b)
- rbm24a (RNA binding motif protein 24a)
- hnrnpa0a (heterogeneous nuclear ribonucleoprotein A0a)
- larp1b (La ribonucleoprotein 1B)
- ybx1 (Y box binding protein 1)
- elavl1a (ELAV like RNA binding protein 1a)
- rbm24b (RNA binding motif protein 24b)
- zc3h14 (zinc finger CCCH-type containing 14)
- elavl1b (ELAV like RNA binding protein 1b)
- meioc (meiosis specific with coiled-coil domain)
- igf2bp2a (insulin like growth factor 2 mRNA binding protein 2a)
- dazl (deleted in azoospermia like)
